TG(18:1(11Z)/20:4(8Z,11Z,14Z,17Z)/22:6(4Z,7Z,10Z,13Z,16Z,19Z))
Homo sapiens, Harmonizome dataset HMDB Metabolites of Enzymes

Link: http://www.hmdb.ca/metabolites/HMDB49616
Set type: metabolite
Association: protein-metabolite associations by manual literature curation
Measurement: association by literature curation

Genes (34):
- LIPC (lipase C, hepatic type)
- P4HB (prolyl 4-hydroxylase subunit beta)
- LIPE (lipase E, hormone sensitive type)
- SLC27A1 (solute carrier family 27 member 1)
- LPL (lipoprotein lipase)
- APOC3 (apolipoprotein C3)
- CES1 (carboxylesterase 1)
- PNLIPRP1 (pancreatic lipase related protein 1)
- MOGAT2 (monoacylglycerol O-acyltransferase 2)
- LIPF (lipase F, gastric type)
- APOE (apolipoprotein E)
- APOA5 (apolipoprotein A5)
- CEL (carboxyl ester lipase)
- MTTP (microsomal triglyceride transfer protein)
- CPT2 (carnitine palmitoyltransferase 2)
- PNPLA3 (patatin like domain 3, 1-acylglycerol-3-phosphate O-acyltransferase)
- APOA1 (apolipoprotein A1)
- PNPLA4 (patatin like domain 4, phospholipase and triacylglycerol lipase)
- APOB (apolipoprotein B)
- PNLIPRP2 (pancreatic lipase related protein 2 (gene/pseudogene))
- MOGAT3 (monoacylglycerol O-acyltransferase 3)
- DGAT2 (diacylglycerol O-acyltransferase 2)
- PNLIP (pancreatic lipase)
- APOA4 (apolipoprotein A4)
- PLB1 (phospholipase B1)
- CPT1B (carnitine palmitoyltransferase 1B)
- DGAT1 (diacylglycerol O-acyltransferase 1)
- MOGAT1 (monoacylglycerol O-acyltransferase 1)
- CPT1A (carnitine palmitoyltransferase 1A)
- CETP (cholesteryl ester transfer protein)
- LIPG (lipase G, endothelial type)
- MGLL (monoglyceride lipase)
- CD36 (CD36 molecule (CD36 blood group))
- LIPA (lipase A, lysosomal acid type)
